Disease: Shy-Drager Syndrome
Species: Homo sapiens
Database: Rat Genome Database disease ontology annotations
Description: A progressive neurodegenerative condition of the central and autonomic nervous systems characterized by atrophy of the preganglionic lateral horn neurons of the thoracic spinal cord. This disease is generally considered a clinical variant of MULTIPLE SYSTEM ATROPHY. Affected individuals present in the fifth or sixth decade with ORTHOSTASIS and bladder dysfunction; and later develop FECAL INCONTINENCE; anhidrosis; ATAXIA; IMPOTENCE; and alterations of tone suggestive of basal ganglia dysfunction. (From Adams et al., Principles of Neurology, 6th ed, p536)
Identifier: DOID:9002322
Synonyms: dysautonomia-orthostatic hypotension syndrome; dysautonomia-orthostatic hypotension syndromes; Dysautonomic Orthostatic Hypotension; Idiopathic Orthostatic Hypotension, Shy Drager Type; progressive autonomic failure; progressive autonomic failures
Parent terms: is a multiple system atrophy; is a Hypotension
Evidence codes: EXP inferred from experiment; IAGP association of genotype and phenotype

Genes annotated directly (2):
- AVP (arginine vasopressin): EXP from CTD PMID:6850280
- MAPT (microtubule associated protein tau): IAGP from ClinVar PMID:25741868
